# fatty acid synthase activity (GO:0004312)

Organism: Caenorhabditis elegans
Source: WormEnrichr library GO Molecular Function AutoRIF Predicted zscore
Set type: genes predicted for the term from their co-expression with genes already linked to it

Genes (200):
unc-98, fbxc-54, C24H12.1, fbxb-66, cutl-29, W04H10.5, sptf-1, R08B4.3, ceh-45, gna-1, scpl-3, F32D1.3, tag-124, ZC477.3, F11C1.7, fbxb-77, dsl-3, Y34B4A.2, nuo-3, drr-1, pdi-6, Y46G5A.7, R12B2.2, T13C5.6, rgs-5,
tut-2, trpp-6, blos-8, fbxc-34, F19C7.3, aass-1, B0281.5, C50F2.4, hlh-14, rbm-39, T02C1.1, C45B2.2, nhr-152, bath-39, tag-51, tag-267, idh-2, Y17G9B.11, snpc-3.4, K08H2.7, erh-1, Y45G12C.1, hil-2, lin-32, hil-3,
gst-42, tbx-2, F26F4.8, pdi-2, C47E12.9, igcm-4, C05D11.5, hst-2, F17C8.9, syx-7, F44G4.3, F32D8.14, K04F10.7, R10E4.9, K04F10.1, wrt-10, lbp-3, ergi-2, cpg-20, vps-45, fbxb-41, ham-1, F33E2.5, Y11D7A.3, lipl-7,
C27F2.9, T24A6.20, R04A9.7, EGAP9.3, mpc-1, ttr-52, fbxb-61, sdz-15, rbm-3.2, gut-2, exoc-7, eif-2Balpha, R06C1.4, F34D10.3, ZK899.2, F37B4.10, tsp-21, vkmt-1, T28C6.10, spig-12, pafo-1, gmap-1, fbxc-24, H40L08.1, rabr-1,
dnc-3, R04E5.9, ZK1307.1, trm-1, C46C11.4, F15A4.2, sto-1, srlf-1, hrg-1, F17A9.4, C29E4.12, eef-1B.1, D1005.2, C17E4.20, hlh-16, ech-3, Y65A5A.1, sec-22, B0495.9, cnd-1, T04G9.4, Y17G9B.2, pcm-1, ZK792.1, nhr-150,
snrp-40.1, C01A2.1, apm-3, his-24, mrpl-49, fkh-2, K02E2.11, gcsh-2, T28F2.2, dpm-1, T09B4.8, C08F1.10, tads-1, dhhc-9, cope-1, H28G03.2, unc-39, egl-1, erd-2.1, fbxc-40, F57B9.1, cpf-1, mab-21, F08F3.4, T20F10.2,
use-1, zeel-1, K10B2.4, ZK512.1, T16G12.8, hmg-1.2, M03B6.4, Y37E11B.2, T25B9.8, cdk-8, gadr-3, tap-1, ent-6, mdt-9, bath-10, ZK973.11, C10C5.3, vps-20, gpa-15, D1022.4, F48E3.6, C08F1.11, C40A11.6, hgo-1, lbp-1,
T04D3.5, H09G03.1, fbxb-88, C40A11.4, his-37, C37H5.13, pigx-1, C27C12.4, uncp-18, F36G3.2, Y71F9AL.7, Y73F8A.13, R04B3.2, Y41D4A.3, H12D21.10, abhd-11.2, F36H5.4, ugt-53, Y37E3.30, Y47G6A.31, fbxc-18, Y105C5A.1268, ces-1, Y18D10A.4, tbc-6
